Organism: Homo sapiens
Source: Enrichr library DisGeNET
Set type: genes associated with a disease
Resource: https://www.disgenet.org

Genes (9):
PPP1CB B3GLCT IGBP1 MAPRE2 HYLS1 RPS28 CCDC22 UBE2A TECPR2

Gene list: Broad neck
